tRNA re-export from nucleus
Homo sapiens, Gene Ontology annotations

The directed movement from the nucleus to the cytoplasm of a tRNA that was previously exported to the cytoplasm and then imported back into the nucleus. The processes of primary tRNA export and secondary export (re-export) can be distinguished because in organisms in which tRNA splicing occurs in the cytoplasm, the export of a mature tRNA must occur by re-export.

Identifier: GO:0071528
Synonyms: tRNA reexport from nucleus
Parent terms: is a tRNA export from nucleus
Aspect: biological process
Evidence codes: IBA biological aspect of ancestor; IEA electronic annotation

Genes annotated directly (1):
- XPOT (exportin for tRNA): involved in, IEA; IBA
